Organism: Homo sapiens
Source: Harmonizome dataset DISEASES Text-mining Gene-Disease Association Evidence Scores
Set type: disease
Association: gene-disease associations from automated text-mining of biomedical literature
Measurement: association by text-mining

Genes (2):
MEGF6, PIK3C2A

Set: tick paralysis
A tick infestation that is characterized by an acute, ascending, flaccid motor paralysis, which is caused by the introduction of a neurotoxin into humans during attachment and feeding by the females of several tick species such as Dermacentor andersoni, Dermacentor variabilis, Amblyomma americanum, Amblyomma maculatum, Ixodes scapularis, Ixodes pacificus, Ixodes holocyclus, Rhipicephalus sanguineus and Otobius megnini. The symptoms include local inflammation, edema and hemorrhage. (Human Disease Ontology, DOID_11285)
